Relations of Homo sapiens INAVA in MSigDB transcription factor motif sets, through Pathway Commons

INAVA has its expression controlled by LEF1; MAZ.